4-hydroxysphinganine ceramide fatty acyl 2-hydroxylase activity
Sus scrofa, Gene Ontology annotations

Catalysis of the reaction: an N-(1,2 saturated acyl)-(4R)-hydroxysphinganine + 2 Fe(II)-[cytochrome b5] + 2 H+ + O2 = an N-(2R-hydroxyacyl)-4R-hydroxysphinganine + 2 Fe(III)-[cytochrome b5] + H2O.

Identifier: GO:0120521
Parent terms: is a fatty acid 2-hydroxylase activity
Aspect: molecular function
Evidence codes: IEA electronic annotation

Genes annotated directly (1):
- FA2H (fatty acid 2-hydroxylase): enables, IEA
